TG(18:2(9Z,12Z)/20:4(5Z,8Z,11Z,14Z)/20:4(5Z,8Z,11Z,14Z))[iso3]
Homo sapiens, Harmonizome dataset HMDB Metabolites of Enzymes

Link: http://www.hmdb.ca/metabolites/HMDB05476
Set type: metabolite
Association: protein-metabolite associations by manual literature curation
Measurement: association by literature curation

Genes (30):
- APOC2 (apolipoprotein C2)
- CEL (carboxyl ester lipase)
- CES1 (carboxylesterase 1)
- CPT1A (carnitine palmitoyltransferase 1A)
- CPT1B (carnitine palmitoyltransferase 1B)
- CPT2 (carnitine palmitoyltransferase 2)
- DGAT1 (diacylglycerol O-acyltransferase 1)
- DGAT2 (diacylglycerol O-acyltransferase 2)
- GPAT3 (glycerol-3-phosphate acyltransferase 3)
- LIPA (lipase A, lysosomal acid type)
- LIPC (lipase C, hepatic type)
- LIPE (lipase E, hormone sensitive type)
- LIPF (lipase F, gastric type)
- LIPG (lipase G, endothelial type)
- LPL (lipoprotein lipase)
- MGLL (monoglyceride lipase)
- MOGAT1 (monoacylglycerol O-acyltransferase 1)
- MOGAT2 (monoacylglycerol O-acyltransferase 2)
- MOGAT3 (monoacylglycerol O-acyltransferase 3)
- MTTP (microsomal triglyceride transfer protein)
- P4HB (prolyl 4-hydroxylase subunit beta)
- PLB1 (phospholipase B1)
- PLIN4 (perilipin 4)
- PNLIP (pancreatic lipase)
- PNLIPRP1 (pancreatic lipase related protein 1)
- PNLIPRP2 (pancreatic lipase related protein 2 (gene/pseudogene))
- PNLIPRP3 (pancreatic lipase related protein 3)
- PNPLA2 (patatin like domain 2, triacylglycerol lipase)
- PNPLA3 (patatin like domain 3, 1-acylglycerol-3-phosphate O-acyltransferase)
- PNPLA4 (patatin like domain 4, phospholipase and triacylglycerol lipase)
